# PMC9019091-41467 2022 29577 MOESM8 ESM.xlsx-GP2 proteins-GP2 Up-Regulated Proteins

Organism: Homo sapiens
Source: Enrichr library Rummagene signatures
Set type: gene sets mined from supplementary tables of open-access papers
Resource: https://rummagene.com/

Labelled up (1858):
GPCPD1, POLG2, UBAP1, D2HGDH, DENND4C, IQSEC1, GSTM4, ATP5MG, LAGE3, GLS, ZDHHC13, GATC, COX17, SDHA, PC, POLR1B, SPPL2A, PPP2R5C, NAT8, MRPS23, UGT2B11, GFOD2, ATP1A1, CRYAB, DCXR,
PGM3, TCF25, URI1, GCHFR, VPS26B, NFU1, TMEM168, TFAM, GALM, GBP2, PRXL2A, FLYWCH2, PECR, AFG1L, PDCL3, ANKMY2, GCDH, FMO1, PSMB7, ARL14EP, AZI2, MARCHF1, DCTN4, CMC4, NDUFV1,
CPT1A, PARG, MAPKAPK3, MRPL39, HRAS, ELOVL7, SMG5, KIF13A, SNRPB2, DTNB, CLNS1A, SNX5, ARL6, TKFC, BCKDHB, NEO1, TIMM10B, PHACTR4, EDC3, OPTN, ARHGAP12, UGT2B28, MRPS17, HEATR5B, UBXN1,
SLC1A1, SACK1H, SCCPDH, GSTZ1, MRPL40, NDUFS5, MRI1, GIGYF1, RNF214, MRPL12, CS, WDR41, EML4, ATPAF2, AKR7L, FIS1, PTS, RAB19, TTC28, SNX29P2, NKIRAS2, OMA1, BLTP2, DNAJA2, LRRC41,
HIBADH, NAA30, RAB11FIP2, FUOM, ADGRV1, GLOD4, MYO7A, TMED8, EXOC6, UGT2A3, GSTP1, LPIN2, PBLD, TEX264, NTN4, TBC1D10A, CPQ, CYP4F11, FABP1, SLC17A3, UBL5, WDR24, EPM2AIP1, COXFA4, ASS1,
RBKS, RBM34, ANK3, GLO1, LRATD2, MRPS21, FAM185A, CNRIP1, MCAT, GATD1, MCUR1, PLEKHA6, ADCY6, ISOC1, SLC39A7, ECHDC2, APPL2, ETFDH, NDUFAF7, NPR3, SPG7, MARCHF2, IRF6, FBXO21, MAK16,
YRDC, NSMCE4A, RAB29, ABCB10, COMMD3, LAMA1, NQO2, HSPE1, TRAPPC9, LONP2, NOSTRIN, SMS, UGT2B10, RPP25L, SMYD3, PGGT1B, DAP3, TSPAN33, TOM1L2, MZT2A, MT-ND1, COMMD7, TRMT6, SNTA1, LZTFL1,
DYNC2LI1, AMT, MRPL44, SIPA1L2, EIF2D, ELF1, NAT8B, PAK1, MPC1, PLEKHA7, CDHR2, FNTA, ROGDI, GTF2A2, MRPL1, HDAC5, GAS2L1, ATP6V1H, ERBB2, NAGLU, LRCH1, ADSS1, PHYHIPL, HPS3, ACTR1B,
LAMP2, TMEM14EP, SDR39U1, TMEM186, PLEKHG3, DDX10, KCNJ15, COX15, CHMP1A, SUGCT, FAHD2A, GFM1, URB2, NIF3L1, YY1, ERBB3, IDH3G, CDC16, CMBL, ACSM5, BBS1, ACAT1, NUDT14, AQP1, RBM45,
RBMS2, ADH5, QPRT, HOGA1, FYCO1, ERCC1, SCLY, PARS2, NDUFB9, DNAJC11, SMIM24, OR4C16, DNTTIP2, RIOX1, NSUN5P2, FXN, TPK1, PRORP, CLIC5, IMMT, CFAP36, GAB1, ELMO3, CRAT, AIF1L,
CKB, DCAF11, CCDC28A, EPB41L4A, GDPD1, ARID1B, EML2, RPL26, SLC44A3, NACC1, TSNAX, CRYL1, ALDOB, FADD, SLCO2A1, RBMX, ACSL1, AHSA1, DHODH, SEPHS2, AGPAT3, PDLIM2, STARD7, PHF3, WDR12,
PARN, ALPL, MRPS31, SLC25A23, COX8A, CAMSAP3, BPHL, STRN3, MRPS16, KLHL22, DBT, NF1, GGA3, GTPBP6, PAPSS1, SLC16A4, PACS2, NMNAT3, KYAT1, NAXD, NUCKS1, PHKB, HDHD5, IARS2, PMPCA,
GRHPR, HMGN5, PCID2, TXNDC15, IMPA2, IRF2BP1, TNIP1, SNF8, UQCC2, GPR108, NDUFB5, TRMT9B, MRPL33, ATP6V1E1, MERTK, PALS1, OXCT1, TSFM, ARHGAP26, COQ6, HMGCS2, IDH2, CHDH, EPB41L3, MACROD1,
CUBN, DNAJA3, CRTC3, XRN1, EEF1E1, RPS29, ACOT8, TUBB4B, FDXR, PRXL2B, UNK, NDUFB11, NFS1, MZF1, WDR19, ACADM, RNF126, CTNNA2, PCYT2, PDPR, SDCBP, GSS, DECR1, PTCD3, ALDH9A1,
ACADVL, LYRM4, DCAF13, OSBPL10, MCEE, FBP1, TIMM13, HAO2, ACOT2, MBLAC2, UGT2B17, PALM3, MIOX, DYNLT1, HIGD2B, KIDINS220, ALDH1B1, POLR2B, TMEM143, TEFM, UGT2B15, MCRS1, NDUFAF6, WRAP53, BRAF,
PSMA4, TBC1D4, COX7A2P2, ANAPC2, CTAGE15, DNMBP, SIGIRR, NUDT18, TGFBRAP1, GSPT2, SLC4A4, MFN1, PRKAR2B, PRCC, ARHGEF37, LLGL2, GCFC2, FAH, ACAD10, CYC1, FLCN, HMGCL, HIP1R, GBP3, TUBA8,
HADHA, CISD1, MRPL18, TFB1M, SULT1C2, METTL14, TASOR, PDHX, UCHL3, SLC25A12, RCOR3, ME3, COX5A, TMLHE, CYSTM1, GFM2, EFCAB7, PGRMC1, TSC1, GGT3P, GPD1L, UBL4A, BCAP31, SYNRG, PLD1,
MICOS13, PSPH, JADE2, BORCS5, FHIP1B, SRCAP, LONP1, OPLAH, ULK3, TIAL1, ATP5ME, PIK3CA, PITPNC1, RMND1, COMMD5, TIMMDC1, XYLB, WWC1, CACNG6, KIAA1671, ARMH3, PCBD1, NDUFA2, CNDP2, FCHO2,
PRMT3, SHTN1, DTNA, SUCLA2, SLAIN2, CRBN, WDR82, DHTKD1, CDK7, IFIT2, DDO, HLTF, TM7SF2, LETMD1, SLC35B3, MYO5C, PTAR1, CCNYL2, BAD, RUSF1, CAVIN2, MED10, PAX8, NUDT8, ACE2,
MGST3, ZC3H4, ARHGEF16, PHAF1, PEX14, DIP2B, RNASEL, MLST8, MME, POLRMT, FOXRED1, AARS2, HSPD1, ASPG, CDH16, TFB2M, PDZK1IP1, CHMP3, ACOT13, HOOK1, THNSL1, GMPR, MRPL16, MAOB, NMNAT1,
LAMTOR4, HLCS, IPO13, ANGEL2, RABL3, LRSAM1, PCM1, OARD1, BLOC1S5, PATJ, LRBA, MAN2B2, MRPS25, BLOC1S6, SHROOM4, AKR1C4, ABCB6, PCK2, GATB, KDSR, EXOC3L4, HSPA4L, ABHD14B, WDR46, PRKAG2,
EXD2, SDHB, AGAP3, PLCG1, EMC10, PTPRU, TMEM256, CEP135, MPV17, TUBB2A, PCCA, ATL2, TRMT11, HMGCS1, SHPK, ACOX1, COA7, ZMYM3, PTGES2, OSBPL11, NOC3L, SYNE2, MRPL3, TSPAN6, PIH1D1,
VPS26C, FAM241B, DDC, SLC25A13, TMEM14DP, ECI1, SH3TC1, PACS1, AGFG2, PUS7, ACSS3, NMT1, ACADS, MED25, SPTLC3, ACTR5, B9D1, GLUD2, SLC3A2, AKR7A2, ABHD10, PPP6C, AK9, MRPL45, HSD11B2,
GIPC2, GRAMD2B, HNMT, PTER, HGD, NOSIP, ALDH1L2, TUFM, ETFB, FMO4, NTAN1, GBA2, ATPAF1, NUDT9, EXOSC3, CRYZ, SELENBP1, UBXN6, ALG11, PNP, UQCC4, APOOL, GRB10, NAT1, MYO6,
DDAH1, PCIF1, FHIT, MMAA, MDH1, CNOT2, RBM3, SLC2A9, DIP2A, PEX1, CRYZL1, GTPBP10, ADHFE1, SLC27A2, NIPSNAP3A, TXN, FGD4, DMGDH, PRDX3, TBC1D5, MOCS3, AKR7A3, SLC3A1, ATP1B1, MED20,
ZNF185, MCCC1, SH3GLB2, CBR4, DMAC2L, KIAA1217, EPB41L5, CHID1, MIA2, RBMS1, GSTA1, DNPEP, NDUFS8, SIPA1L1, FRAS1, ATXN3, TMA16, CHMP1B, MRPL27, ATP5F1A, CABLES1, AP1S1, POLR3A, SPON1, CEP44,
PGK1, CMC2, IREB2, MSI2, SMC5, PTEN, GRIPAP1, PIR, PPP2R1B, ECH1, SLC22A2, DGLUCY, FDX2, WDR37, PRUNE2, DDX19A, NGEF, GPHN, HNF1B, TPP1, OCLN, ACSM3, UBE4B, ATP5MGL, SLC25A11,
PTGR1, KDR, IDH3A, DLG3, MIOS, ERO1B, PSMB3, A1CF, BRMS1L, ATP5F1B, MYO19, CCDC86, RAB20, VARS2, HSDL2, YTHDF2, THEM4, BCR, MSRA, TYK2, GGACT, TRIM2, VCPIP1, ALDH6A1, POFUT1,
TBCEL, ANKIB1, SPRYD4, COX6A1, MRPL28, CLCN3, PIP4K2C, PNPLA8, GLDC, MCC, FBP2, GAMT, PTPN14, ATP2B2, SMARCD1, ATP5PO, NAXE, CIAO3, FARP1, PRPSAP2, MTCH1, ACBD6, C2CD5, ABCG1, RAB36,
PURA, TEP1, ABCB11, CNOT11, ELOF1, NDUFA3, GGT1, SIRT3, PAPLN, FERMT2, RAB38, METAP1D, BAG6, CPT2, PRKD1, GALNT11, COX7A2, OSGEP, ENSA, ATP5F1C, SNTB2, CMC1, ALDH5A1, TIMM10, HEMK2,
AFG3L2, AP5M1, L2HGDH, SUCLG1, NPRL3, NDUFA12, XRCC1, PFKM, DOCK6, HGS, ABCD1, MYO9A, NT5C, DMXL1, TXNDC9, STAG1, ZMYND11, KLHDC7A, UQCRH, FH, SFXN4, MACROH2A2, GGA1, SLC16A7, LGALSL,
LSM6, RNF14, GBP1, LAMTOR5, MZT2B, TIMM22, TAB1, RICTOR, PLIN2, TIMM9, PTRH1, PDSS2, LDHD, TTC39B, PHYHD1, GATD3, MRPS6, TMEM9B, COQ7, AGPAT5, ACSM2A, APBB1, EPS8, ATP5PD, DSC2,
DDT, COPS8, GLUD1, MTM1, MUL1, MAT2A, GNPDA1, AFTPH, GLB1L2, NDUFAF1, BRD8, MAPK8, CLPTM1, ADNP, RNF103-CHMP3, MRPL24, PALMD, TP53RK, COMMD1, ENTPD5, SFXN2, MRPL10, ALDH7A1, TJP2, DHRS4,
ZFYVE19, HS1BP3, SFXN1, MTMR2, PDXDC1, DHX57, SNX29, ATP5IF1, MT-ND4, MRPL20, CARMIL1, PRPSAP1, MTMR10, MPDZ, MTURN, ADI1, ASRGL1, MRPS9, EPB41L1, SUCLG2, KIF13B, DHX36, CEP290, WDR59, IVD,
PTPRA, STXBP4, ISCU, SLC35A3, DCTN5, USH1C, RELCH, SLC25A4, DAP, TOX4, UQCRFS1P1, SLC25A40, CYP7B1, TTC21B, SLC2A2, AKR1C3, UGT1A6, IVNS1ABP, PRCP, VMA12, MRPL14, CA2, ACSF3, CHCHD4, ABCB7,
VWA8, SHROOM2, COQ8B, DCUN1D5, RSPRY1, FASN, PPFIBP2, FIG4, LYPLAL1, MRPS28, ISCA1, TMEM223, SMPDL3A, OSCP1, FABP4, B2M, UPB1, CBR1, NDUFB1, ACAA2, LRPPRC, RIDA, ECHDC3, GPI, ENDOG,
SHMT1, SLC22A5, PGPEP1, ACMSD, TOMM40L, BIRC8, ASPSCR1, MED23, GLB1L, MRPL38, PEX11G, CENPV, MT-ATP8, PDK4, DICER1, MAN2C1, PIKFYVE, HSPA9, MRPL52, TRMT10C, LRCH3, DHRS4L2, PTGR2, SNX13, GHITM,
BAG1, MON2, HMBS, SPR, DYNC2I2, BOLA1, ARHGEF12, UAP1L1, WDR48, IFT140, YTHDF1, BRD9, DDX54, MROH1, GLCE, GCSH, KHK, LRWD1, CCND1, DNAJC17, RDH11, PNCK, EIF4EBP3, AGL, DHRS4L1,
SEPSECS, APOO, NUFIP2, MRPL42, TSLIG3C, KYAT3, NDUFB10, LARS2, CAPN5, PI4KB, STXBP1, UBE2G2, DDTL, TFEB, DHX29, ZFR, MGME1, HSD17B14, BAIAP2, S100A6, CHCHD6, TINAG, NDUFA11, GALK2, DHRS3,
METTL1, ARL3, ARHGAP35, PHF1, MPP7, HSD17B8, TFIP11, AMN, ACO1, WDR91, ATP9B, MRPL15, HADHB, UGT8, AKR1C2, GNPNAT1, GSR, BIN1, ABAT, PIN1, TRMT5, AMFR, HADH, NSMCE1, TATDN3,
MPHOSPH6, FASTKD4, CLDN2, DHX40, PLCL1, RPL3, GGTLC2, ERCC4, PTPN23, CTAGE9, PPP1R37, HINT1, MRPL50, COASY, RGN, PHB2, PKP2, LIMD1, VPS4B, CHCHD5, CEP97, TOM1L1, SLC35B4, POLR3F, MTX3,
GATM, SNX30, MRPS34, RBM47, ASB9, GTF3C4, GOLGA1, GRB7, NDUFAB1, SLC12A7, FXYD2, IMP4, TRPV4, PM20D2, THNSL2, IGF1R, AZGP1, RHPN2P1, TIMM8B, DPAGT1, MPST, CYB5A, SORD, RASSF4, RNMT,
ADGRL2, INPP5F, CRPPA, GRPEL1, SARDH, NDUFS1, OTUD7A, CAMSAP2, ATP5MK, UQCRFS1, CCDC93, OGDHL, LIN7C, MAPT, ARFGAP3, EXOC6B, ZFYVE1, SRBD1, NDUFS6, MTCH2, NUDT15, GEMIN4, ACOT1, GOT1, MTMR9,
RAB3IP, HINT2, ATG2B, RAMACL, COX4I1, TSTD1, MRPL11, PPOX, ARHGEF10L, PGS1, ZNF512, ANK2, CBR3, MAPDA, LSR, CYP27A1, NNT, PRKAG1, MIMS1, UGT1A10, PAFAH1B2, OGDH, SRP14, ADGRG1, CC2D1B,
GGTLC3, GOSR2, ARL8A, MINDY2, CSNK1A1, LIN7A, LACTB2, MRPL2, FAM151A, TRMT112, SIPA1L3, HPN, ELP5, COX6B1, DAPK1, EXOC3L2, DDHD2, TRAF2, HSD17B10, SLC5A10, AGMAT, LRRC8A, PFAS, MRPS5, LGALS2,
FN3K, CD46, NDUFS3, NMRAL1, UXS1, TBCC, SNX15, COQ10B, MID1, AAMDC, AK3, PFKFB2, NAA50, PDZD11, DDB2, ACTR1A, HHAT, ACYP1, IDNK, PFKL, TAMM41, UGT1A9, GGTLC1, SCARB1, INTS13,
VMA22, AUH, CCDC51, SLC5A1, STX1A, SUOX, PDZK1, TBC1D23, LIG4, SLC2A8, PIGR, UQCRC1, NDUFA8, VIL1, MRPL41, PYROXD1, ACAA1, OPA1, PIPOX, RBBP5, BCKDHA, PHYH, RPRD1A, TMEM102, IFI30,
GOT2, PLCB3, PTPRM, MTPAP, NDUFS7, VPS13D, BDH2, MTFP1, ADCY9, GLB1, ATP5F1D, COBLL1, ITPKC, SLC6A19, NEBL, MACC1, FBXL20, HIBCH, DNAJC21, PRODH2, GPX4, IDS, PDZK1P1, TPPP, VPS33B,
ATP6V0A2, SMIM1, MARCKSL1, ITSN1, KIF12, GTF3C3, AKTIP, ARSB, MRPS11, CRYM, PPP1R12C, STAP2, TRMU, KANK3, INPP5A, TRIM24, INTS6, FLRT3, DHX37, CYP4F2, MRPS2, ADCK1, SPATA18, PTPA, DCAF8,
ZMAT2, ABHD6, COG4, LDHB, GPR180, HABP4, TMEM147, RAPGEF2, ANAPC1, PRKAA2, PCYT1A, MAOA, GLMN, VEZF1, ANKS3, NEDD4L, MPC2, ATP5MF, UQCRB, PHF10, AS3MT, NRCAM, SLC25A30, GGT2P, PUM3,
STARD10, ARHGAP31, MAP2K6, PLXNB1, CERT1, UNG, FABP5P3, DPP4, NDC1, RBBP9, HDAC6, PDPK1, WWOX, HERC2, RUFY3, AP2M1, UBA52, MTMR11, CNKSR3, EXOSC8, SESTD1, DCTN3, TMEM127, PLEKHA5, CGN,
RING1, TXN2, MRPS26, SMIM20, FAM120C, MMUT, TST, MT-ATP6, ANKRD28, COG2, MAPKAP1, DARS2, NAT2, PDPK2P, MAU2, RNLS, BOLA3, GLRX5, FABP5, AGXT2, EHHADH, DAB2, SOS1, MRPL4, DIS3L2,
TIMM17B, FTCD, ARHGEF40, GALNS, UQCRC2, THADA, STX3, LYRM7, PSMB8, STUB1, MRM3, GPT, CDH1, HIGD2A, MRPS7, MFF, BRD4, NDUFA13, ACSM2B, RCBTB2, SDSL, TXNRD2, QDPR, MAP4K5, GNPDA2,
POLR1D, ABCB8, FAHD2B, RBSN, SNRPF, ENPP5, GPD1, CLTRN, LHPP, MIA3, SELENON, BBOX1, COQ9, CLYBL, GALT, PUDP, AKAP8, NIPSNAP3B, NIPSNAP1, HAUS4, PDF, SMUG1, KIAA0319L, SLC6A12, EXOG,
ACOX2, NDUFS4, PDK2, MAP3K4, EPHX2, BUD23, DPM3, NQO1, GSTA2, RABGAP1, CTSH, UHRF2, SPATA20, AFMID, EARS2, POLG, RXRB, CTSD, NHEJ1, AGAP1, SLC25A5, CETN3, HDHD2, SLC5A12, RBP7,
ALDH4A1, RBM15B, MRPS15, ZFAND2B, UGT1A7, KIF3B, RPS6KA1, POLR2I, BORCS7, IFIH1, PTPRS, PCBD2, MT-CO3, LMF2, YLPM1, LYPLA2, ABCA3, CES2, MT-CO2, HDDC2, WASHC3, SLC25A10, MSRB2, SURF1, CTH,
MARS2, TACC2, HACL2, RNF170, ASPA, ECSIT, TBC1D1, NDUFAF5, LPIN3, FBXL18, RTN4IP1, DPYS, HMGN1, LYRM9, ATP6V1A, GTF2F1, ETFRF1, FNBP1L, AKAP9, NDRG2, CFAP298, PDZD8, ZNRD2, FOCAD, RMDN2,
RALBP1, CMIP, PKP4, MRRF, LSS, TRIM32, ACOT11, GGH, MRPL22, SAT2, THAP11, ACAD8, NUBPL, SAMM50, SOD1, DBI, ECI2, PRKCZ, COX6C, FAIM, SNRNP27, PPP1R16A, BCL2L1, CDK2, SMG7,
PDXDC2P, REPS2, ACADSB, AP5Z1, TIMM29, PNPT1, TSSC4, CHMP6, PISD, UQCR11, ALDH2, SMPD1, SUMO2, USP25, NDUFB7, NEK1, LEO1, RAB11FIP3, NUDT2, UNC13B, COX7A2L, KCP, IFT122, ADCY5, SLC12A4,
TMEM126A, PEX16, BAG3, DCP1A, ANXA13, RAB3IL1, MYCBP, LRPAP1, PDHA1, PNKD, NUDCD1, RUFY2, NOP14, COA4, ZC3HAV1L, CLCN7, FAM91A1, ABCD4, RAB11FIP5, RPS6KA4, NDUFB4, RALGAPA1, PRMT2, PCK1, MLH1,
TTC38, TANGO2, LGMN, PPP2R3A, SCGN, AP1S3, RNF113A, TWF1, FGGY, LRRC1, UGT1A8, ACY1, USP19, TIMM21, WDR13, SLIRP, MORC2, ACSF2, IBA57, C1QBP, MT-CO1, TIMM50, MIPEP, DNAJB14, MCCC2,
WDR45B, SCO2, ABCB1, SPAG9, MRPL58, CTAGE8, STK11IP, FAAH, ALDH1A1, AMDHD1, CCNYL3, BCL2L13, OPA3, PIK3R2, ELP1, TRIP6, FZD6, COMTD1, NAPRT, HPF1, TSC2, SZT2, ITGA6, LDLRAP1, GSTA3,
CYP4F12, PSMB6, PIK3AP1, MTFMT, BIN3, IMPA1, WDR4, NIPSNAP2, CTSF, MAD2L1BP, ORC3, ALS2, FAM20B, XIAP, RBM25, SETD1A, SETD3, SIAE, SARS2, CDC73, MPI, DCAF1, PPP2R2D, NMT2, ABHD11,
KXD1, GDA, CBLB, BHMT2, MRPS18B, NME3, MRPS35, FBXO38, CTAGE6, PDP1, PTGR3, AGPAT2, TRUB1, RAB11A, CCDC22, STX17, FECH, EIF2B3, MRPL55, TLE5, VPS13A, FABP3, PMPCB, COQ8A, HPS5,
HDHD3, SCRN2, DDX31, FNBP4, PPP4R1, B3GLCT, UGT2B7, ARHGAP5, WDR70, CDHR5, MT-ND2, AKR1C1, KANK1, ASAH1, ABCG2, DLAT, RPS23, COX5B, HSPB2, GDPGP1, CCDC69, RAB17, CLDN3, AUP1, FBXO2,
NDUFA6, MIX23, HNF4A, RAMAC, COLGALT2, AMDHD2, COQ5, RILP, PDHB, PYGM, TMEM94, AIG1, SPON2, ARMC1, GLYAT, NDUFA7, ACO2, SLC28A1, MAP2K4, PSME3, EMD, PGK2, TDRD3, CYCS, AIFM1,
RPL26L1, ABRAXAS2, SIRT5, MRPS22, BIRC6, CELF1, ACY3, ITGA2, MACO1, BDH1, ADCK5, MFN2, TEAD1, STOML2, UQCR10, ECHS1, NANS, LRP2, MRPL9, DIP2C, NDUFB3, MTRR, OAT, RAP1GAP, TMEM132E,
MADD, CTAGE4, ACADL, ATP5PF, STX7, CHKB, RAPGEF6, MRPS33, GTPBP3, PLCD1, TBCE, PLPBP, NCK2, ATP6V1B2, PCCB, THG1L, CPEB4, MDH2, ATP5MJ, GDAP1, SPIRE1, SHMT2, NDUFB6, TBC1D9, FAHD1,
GET4, ARF1, PACSIN2, TDRP, OSGEPL1, VANGL1, RBPMS2, NSMCE3, ETFA, ATP6V1D, MALSU1, BCLAF1, GUF1, NSDHL, PRRC2A, SPAG1, METTL9, BSDC1, PTPN13, SFXN5, MARK2, KATNAL1, ABCC9, TMEM192, ISOC2,
PARD6B, NBEA, SMYD2, SLC17A5, PXMP2, SLC35D1, AASS, ATP5PB, LRRC19, AP4S1, WDR20, VAV2, ARL6IP1, UQCRHL, RCOR1, PSMA2, NRIP2, AFDN, ALDH1L1, RETSAT, IDH3B, GSTK1, NUDT12, MB21D2, KGD4,
EDF1, PYROXD2, BTNL9, MTMR12, KRT78, CELF4, EIF4EBP2, MAT2B, AOX1, EGLN1, HOMER3, MT-CYB, PEBP1, DYNC2H1, PWP1, TSPAN1, TIMCC, PSMB2, CD48, MRPL23, TMEM14B, ENPP4, THYN1, DLST, GSTA5,
RHPN2, AK2, TRAPPC8, NPC2, ARHGAP24, RGL1, MYO7B, ALDH8A1, DECR2, PKLR, PSMA1, PRPF6, MICOS10, DNPH1, PRODH, GNL1, TRIAP1, ARL6IP4, SUPV3L1, FUNDC2, TEK, BLOC1S4, MAZ, PDE12, CTAGE1,
CYP51A1, ZSCAN18, NCOA7, FASTKD5, DMXL2, TPRG1L, AFAP1L2, CDC42SE2, KLHDC4, NUMB, CCNYL1, UGT2B4, MRPS24, DPP8, SLC12A2, ASPDH, DLD, NLE1, TBC1D22A, NUDT19, DGUOK, EFNB2, TMEM14C, BLOC1S1, PTMS,
IGSF3, EIF2AK4, SH3BGRL2, SOWAHC, SCAF4, ZFYVE26, UBL7, COPS5, CAP2, GMPR2, CLPX, KIF1B, NSUN5, RARS2, RILPL2, NDUFA5, PIGX, NAA40, COA3, BBS2, OAS1, DHRS11, NHERF1, ACSS1, NMRK1,
ATP6V0A1, TAF4, PI4K2B, LRRC57, CCDC25, GPALPP1, PTPRG, HNF1A

Study: PMC9019091
